Organism: Homo sapiens
Source: Harmonizome dataset HuBMAP ASCT+B Annotations
Set type: cell type
Association: gene-cell type associations from curated genetic association studies
Measurement: association by various assays and literature curation

Genes (8):
- ACTA2 (actin alpha 2, smooth muscle)
- C1QTNF7 (C1q and TNF related 7)
- COL1A2 (collagen type I alpha 2 chain)
- DCN (decorin)
- LTBP2 (latent transforming growth factor beta binding protein 2)
- MFAP4 (microfibril associated protein 4)
- MYH11 (myosin heavy chain 11)
- PDGFRA (platelet derived growth factor receptor alpha)

Set: Respiratory system_CT1_secondary crest myofibroblast
Link: http://purl.obolibrary.org/obo/CL_4033016
